GO term: positive regulation of synaptic transmission, glycinergic
Species: Rattus norvegicus
Database: Gene Ontology annotations
Description: Any process that activates or increases the frequency, rate or extent of glycinergic synaptic transmission. Glycinergic synaptic transmission is the process of communication from a neuron to another neuron across a synapse using the neurotransmitter glycine.
Identifier: GO:0060094
Synonyms: positive regulation of glycinergic synaptic transmission
Parent terms: is a positive regulation of synaptic transmission; is a regulation of synaptic transmission, glycinergic
Regulates: positively regulates synaptic transmission, glycinergic
Aspect: biological process
Evidence codes: ISO sequence orthology

Genes annotated directly (1):
- Slc7a10 (solute carrier family 7 member 10): involved in, ISO
